Organism: Homo sapiens
Source: Harmonizome dataset Pathway Commons Protein-Protein Interactions
Set type: interacting protein
Association: protein-protein associations from low-throughput or high-throughput protein-protein interaction data
Measurement: association by data aggregation

Genes (76):
DAG1, RAB10, PRNP, ITGB1, SLC9A7, CSPG4, LAMP1, UBC, SLC12A2, PROCR, CD63, SLCO3A1, GAPDH, GNAI2, ELAVL1, PTPRJ, EXOSC4, MPZL2, EMP1, LAMP2, SLC3A2, SPPL2A, LNPEP, FAP, SLC15A4,
SLC1A5, TMEM181, LGALS3, TSPAN3, ITGA5, SRC, CD59, PPFIA3, P4HB, BSG, CD276, ICAM2, CD44, ADGRL4, PLXNB2, HGSNAT, CPM, CD47, EMP3, SCARB2, PACC1, DSG2, PTPN11, CD40, SLC7A1,
JCHAIN, NPC1, ABCC4, NPTN, GLMP, CLDND1, PDIA6, TFRC, SLC29A1, SLC11A2, TMEM87A, SLC36A4, L1CAM, ENG, VTN, SLC43A3, ATP6V0A2, FOLR1, CD55, SYPL1, ATP1B3, CD109, SLC46A1, HLA-A, IL13RA2,
PLPP2

Set: MPZL1
myelin protein zero-like 1.  (NCBI Entrez Gene Database, 9019)
Link: http://www.ncbi.nlm.nih.gov/gene/9019
